Organism: Bos taurus
Source: Gene Ontology annotations
Aspect: cellular component
Evidence codes: IBA biological aspect of ancestor; IEA electronic annotation; ISS sequence or structural similarity

Genes annotated directly (2):
- FKBP6 (FKBP prolyl isomerase family member 6 (inactive)): located in, IEA; ISS
- TEX11 (testis expressed 11): colocalizes with, IEA

Genes annotated directly: located in, IEA (10):
- REC8 (REC8 meiotic recombination protein)
- SYCP2
- SMC1B (structural maintenance of chromosomes 1B)
- MSH4 (mutS homolog 4)
- SYCP1
- SYCE1L
- SYN1 (synapsin I)
- PLK1 (polo like kinase 1)
- RNF212 (ring finger protein 212)
- WAPL (WAPL cohesin release factor)

Genes annotated directly: is active in, IBA | located in, IEA (5):
HORMAD1, HORMAD2, RNF212B, SYCE1, SYCP3

Further genes annotated to more specific terms (10):
TEX12, BRCA2, BLM, RAD51, SYCE3, MEI4, KASH5, C10H14orf39, DMC1, BRCA1

GO term: synaptonemal complex
A proteinaceous scaffold found between homologous chromosomes during meiosis. It consists of 2 lateral elements and a central element, all running parallel to each other. Transverse filaments connect the lateral elements to the central element.
Identifier: GO:0000795
Parent terms: is a synaptonemal structure
Child terms with annotated genes: lateral element (11); central element (4)
